Bone marrow hypocellularity
Homo sapiens, DisGeNET, curated associations

UMLS: C1855710
Class: Finding

Associated genes (18):
- BRCA2 (BRCA2 DNA repair associated): score 0.40; GENOMICS_ENGLAND; 1 papers
- FANCF (FA complementation group F): score 0.40; GENOMICS_ENGLAND; 1 papers
- FANCI (FA complementation group I): score 0.40; GENOMICS_ENGLAND; 1 papers
- BRIP1 (BRCA1 interacting DNA helicase 1): score 0.40; GENOMICS_ENGLAND; 1 papers
- MYSM1 (Myb like, SWIRM and MPN domains 1): score 0.40; GENOMICS_ENGLAND; 1 papers
- DNAJC21 (DnaJ heat shock protein family (Hsp40) member C21): score 0.40; GENOMICS_ENGLAND; 2 papers
- FANCA (FA complementation group A): score 0.30; GENOMICS_ENGLAND; 2 papers
- FANCC (FA complementation group C): score 0.30; GENOMICS_ENGLAND; 3 papers
- FANCD2 (FA complementation group D2): score 0.30; GENOMICS_ENGLAND; 1 papers
- FANCE (FA complementation group E): score 0.30; GENOMICS_ENGLAND; 1 papers
- FANCB (FA complementation group B): score 0.30; GENOMICS_ENGLAND; 1 papers
- FANCG (FA complementation group G): score 0.30; GENOMICS_ENGLAND; 3 papers
- RAD51C (RAD51 paralog C): score 0.30; GENOMICS_ENGLAND; 1 papers
- FANCL (FA complementation group L): score 0.30; GENOMICS_ENGLAND; 1 papers
- FANCM (FA complementation group M): score 0.30; GENOMICS_ENGLAND; 1 papers
- PALB2 (partner and localizer of BRCA2): score 0.30; GENOMICS_ENGLAND; 1 papers
- SLX4 (SLX4 structure-specific endonuclease subunit): score 0.30; GENOMICS_ENGLAND; 1 papers
- EXOC3L2 (exocyst complex component 3 like 2): score 0.30; GENOMICS_ENGLAND; 2 papers
